Organism: Candida albicans SC5314
Source: Candida Genome Database phenotype annotations

Genes whose perturbation gives this phenotype (1):
- MRS4 (Fe(2+) transporter): null, homozygous diploid, classical genetics PMID:22846114

Phenotype: respiratory growth: decreased rate (glycerol)
Parent terms: is a respiratory growth: decreased rate
